Transcription factor: Ibf1 (Insulator binding factor 1)
Organism: Drosophila melanogaster
Source: TFLink, small- and large-scale evidence

Targets (1550):
CG7546, cic, CG31637, CD98hc, CG6602, Best2, CG10931, Gycbeta100B, for, CG8818, BcDNA.GH08385, Vps45, tw, CG3726, solo, CG31928, Claspin, Hacl, CG10512-RA, CG8861, spd-2, CG15465, Pur-alpha, CG42832, bug,
CG5913, H2.0, Duba, Lap1, CaMKII, Nadk1b, Tpst, l(3)82Fd-RJ, tacc, CG10185, CG4049, CG9068, CG8531, ATPsynC, CG15024, CG4822, raw, cGlr2, VepD, CG6933, Eh, CG9030, CG13151-RA, CG30022, Anp,
CG15653-RA, Pp2B-14D, DNAlig3, Hacd2, Lsp2, Argp, Mipp1, CG14451, RpS14a, Fam92, CG2924, PGRP-LA, CG34054, rho-6, Chmp1, Rad23, CG5937, Aps, Dera, ova, grh, Gale, CG2162, BHD, CG33465-RB,
Tpc1, Ccdc114, MFS3, HisRS, SkpB, Oat, CG15196, Cdk4, CG3808, alien, fs(1)N, pkaap, Uba1, nolo, Srr, CG10947, CG32195, Ankle2, CG13996, Dbp80, Mic26-27, kuk-RB, Polr1B, retm, Pp1-87B,
CSN6, UQCR-Q, PGRP-SC2, Atpalpha, CG10737, IM18, RpS10a, cno, Khc-73, CG10171, Ugt50B3, GstE11, dimm, Acsx1R, tau, tlk-RC, CG15460-RB, Pvr, SppL, CG6885, mRpL12, CG14321-RA, CG33093, nrv2, Saysd1,
Mgstl-RA, ND-15, Rab2, CG2082, rad50, CG32107-RA, Eo, Fim-RD, Hn, CG9098, lin, CG33775, CG44194, blot-RC, CG32161, PRAS40, Pngl, Gprk1, CG5180, CG7029, egr, CG11986, dod, CG7950, fal,
Hcf, CG7523, CG12065, CG7509, l(1)G0289, modSP, CG14903, Atox1, Gyc76C, CG14408, mew, CG43181, Mtp, CG42833-RA, geminin, l(3)82Fd-RQ, CG2790, dmt, snRNP-U1-C, CG8569, Gp150, RhoGAP100F, ERp60, mam, Trx2,
CG45545, Fpps, CG8677, CG30289, r-l, Membrin, Top1, Dhpr, Aldh-III-RI, Camp, CG11050, fipi, CG43348, Rme-8, Zcchc7, Camta, Arp5, Rnf11, CG6878, Snx3, RpS11, Rme-8-RA, CG6421, RpL3, CG4839,
Prosalpha5, CG31810, Mp, CG17375-RA, CG5808, Pgant1, Rsbp15, Taf1, alph, Sbp2, Dus1, Ero1L, Sin3A, CG14893, Phb2, Nrd1, CG15120, Syb, Unr, Acyp, Cdc7, Mtpalpha, CG31337, Caper, CG31279-RB,
Su(fu), SMC1, Atg18b, CG14613, CG42709, CG42354, Shmt, CSN1b, msi-RB, alph-RE, Mat1, Rab32, CG3847, Ir60b, fdl, CG32473, Dhdds, CG31798, sub, CG10936, NKAIN, Drp1, CG16903, fax, Serinc,
Agpat4, pdgy, CG6479, CG34457, kis-RC, CG4293, CG7156, jb, mnb, CG7518, CG43844, par-1, CG15306, CG32440, Dlg5, Abd-B, CheB93b, Top2, RpS2, CG43229, RpL29, TMS1-RA, Rpn10, PIG-X, CG9626,
cib, CG33958, GstD11, CG32306-RD, CG3626, Pka-C3, Desat1, nwk-RA, snRNP-U1-70K, CG3609, Rpp30, trmt10a, Hs6st, CT19744, CG32104-RB, Rab19, Alms1a, sip3, OXA1L, CG11617, CG3603, Paip2, CG8838, Ephrin, CG11983,
CG2063, Cnx99A, RpS13, Oatp30B, CG14762-RA, Tsp39D, UbcE2H, CG31689, BORCS7, Esyt2, Yp3, CG30076, p47, heph, CG6023, CG32194, Acbp3, BcDNA.GH03108, CG14321, CG16751, CG3594, Kul, CG45086, lark, Dg,
CG9399, CG13917, Rrp47, olf413, DhpD, CG31041, Ubc4, RpS14b, CG6983, Obp99b, Orai, Dyb, Sos, side-II, asrij, CG12851, eIF4A, ND-B8, pzg, trbd, Spn, Tpi, HERC2, obe, RalGPS,
l(2)k04810, Hml, Dab, Pvr-RF, CG18343, Trf4-1, CG18259, Nsun5, vls, Bmcp, EndoG, eIF3d1, Cul1, CG13893, CG34132, Spn77Bb, SmE, Pax, rho-6-RB, mod(mdg4), CG17327, ftz-f1, kn, Pgant4, Doa,
CG3335, Larp4B, CG14860, CG5973, CG15653, Actbeta, Pglym78, cher, sp3, ste24a, CG45067, CG13800-RA, Pde11, eIF4G2, CG11815, clu, CG33047, trio, yrt, CG13312-RA, CG9344, 14-3-3epsilon, Caf1-180, CG33203, coro,
CG42674, mRpS11, CG8613, Trissin, CG14561, CG42260-RA, InR, CG4459, CG33515-RA, mRpL20, CG18065-RA, hpo, CG7208, RpS15, CG32071, boi, Cks30A, eIF5, MESR6, CG32373, Lrch, Inx5, CCHa1-R, cpa, CG32196,
Smg6, Rab26, CG15246, sut3, Dph2, RpS9, Mcm7, CG32695, Syn2-RE, CG9948, CG13165-RA, dap, BcDNA.GH02439, CG32263-RA, Cyp4e2, CG43155, pippin, CG42380, PDZ-GEF, CG5445, Vrp1, cu, raskol, Scm, CG42500,
CG4678, betaCOP, Pus7, Oli, EDTP, CG3226, CG13445-RA, Ogdh, CG12849, NAT1, crp, CG2921, CG12159-RA, HP5, sea, CG42680, RpL35-RA, TM4SF, Naa20B, Act42A, eEF1delta, uri, ced-6, fs(1)h, CG4022,
agt, scaf, CG43737, CG14932-RB, Dhc36C, CG46311, NaPi-III, CG5877, PpV, Megf8, Arts, Spt-I, CG32024, Cpsf5, shn-RC, lt, CG10283, Lasp, Hers, Nup205, Spn-RA, CG3164, dos, rictor, Galphaq,
Dhx15, lace, Tbc1d15-17, Gug, Ak6, RpL27A, mge, kuk, FASN1, CG31033-RB, Rtnl1, Cap-G, CG17230, PIG-B, CG42534, Panx, Gclc, upSET, ey, CG5004, bcd, nuf, CG2246, dx, CG17599-RA,
CG14764, SPoCk, Trpm, CG9449, Nost, vas, dbr, l(3)82Fd-RG, CG6040, betaTub97EF, COX5B, Fancm, CG6961, Nufip-RA, CG6465, Myd88, CG42512, ovo, CG17855, exd, LysRS, ND-49, Galphai, csw, CG12236,
Ugt316A1, Prp6, Tsp66E, SPoCk-RC, CG30392, tub, CG31075, CG10509, jing, Aldh-III, CG32158-RE, CG11608, tud, CG15744-RA, frj, spn-A, alphaKap4, Ziz, ND-39, step, CG10600, Gem3, CG17370-RC, CG30440, Etf-QO,
Syn2, TER94, CG17145, Jon25Bi, CG5767, Icmt, fs(1)M3, RyR, sktl, Ance, betaGlu, CG32767-RB, CG33232-RA, Irk3, jagn, Snp, mrj, Acsl, Naa40, CG33111, PhKgamma, fbl, lectin-28C, Try29F, mRpS29,
corn, TfIIS, CG5131, Gp150-RC, Atf-2, CG10494, CG45049, spir, norpA, l(3)80Fj, CG34133, ZC3H3, Usp12-46, CG12531, mib1, Caf1-180-RB, CG4970, FeCH, mei-P22, GstE1, CG4927, rtv, CG13912, CG7025, CG9328,
CG6428, Prx2, IleRS-m, Lis-1, Sfxn2, rdgBbeta, Galphas, Arp1, CG1812, Ir68b, unc-119, alpha-Man-Ia, Socs16D-RA, CG44088, eco, RpL22, CG12395, rgr, dnt, CG34005, RpS17, Stoml2, rgr-RA, Crtc, ari-1,
CG15544, Csp, capu, QIL1, Adar, CG7460, Argk2, CG42700, WASp, CG5001, mfr, CG2909, Pdi, dob, Tlk, Cpr67Fb, Afg3l2, Nadk1a, Cdc14, CG31279, Xport-A, CG13326, ics, CG6154, cnc,
Edem1, Mgstl, Pfdn5, mRpL33, NUCB1, mIF2, eIF4G1, RhoGAP93B, frtz, CG8326, Saf-B, Lnpk, CG18528, l(3)80Fg, Aats-lys-RC, ref(2)P, CG31041-RA, AIMP1, cerv, CG7011, Prtl99C, Echs1, T48, CG10332, CG33177,
Pfdn4, Asator, Diap1, DAAM, RabGGTa, Atg3, mthl3, dpr18, wgn, HP5-RB, htt, Hibch, GCS2alpha, net, Acsl-RA, RpS28a, Ulp1, Rcd-1, scramb1, shot, Tbce, CG30387-RG, E(bx), CG32717-RA, Tdg,
Opa1, Prip, CG30103, Tom20, Wnk, tko, Jon65Ai, brn, BoYb, CG15742-RC, nej, CG8661, ytr, CG7745, Jhbp4, CG9485, CG15715, arr, vari, mRpS30, Diap2, Mpcp2, CG14408-RC, CG32104, CG5790,
Axn, bwa, CG10026, CG9216, ScsbetaA, gukh, Pi3K68D, CG14762, Pen, jumu, CG9798, Prosap, Rubicon, MetRS, RpL7A, ZnT77C, dpr2, CG6701, Taf11, CG34005-RB, CG13689, CG12617-RA, PGRP-SD, CG13284-RB, CG16888,
CG17681, Ibf1, Ugt36F1, Idgf5, Arms, CG34002-RA, drn, zip, CG14186, RNF220, Edg84A, CG34033-RA, RpS7, grk, CG2006, l(3)82Fd-RB, Fas1, CG14966, CG1951, CG34054-RA, nemy, Lectin-galC1, DPCoAC, blot, Nse1,
D1, Coq2, CG9599, Appl, LSm7, Oatp30B-RC, l(3)82Fd-RN, CG12531-RA, Scp1, Gat, Boot, CG2906, Mur11Da, NC2alpha, CG30349, CG13001, Gs1, cpo, Unc-76, Xport-B, CG1648, CG5823, Rbcn-3B, Ipo9, jigr1,
CG15160, CG13531, Ptpmeg2, Chchd3, Paf-AHalpha, l(3)82Fd-RM, spirit, gny, Reph, nuf-RB, CG15120-RA, Orc4, CG1847, CG2003, CG8478, BuGZ, Exn, Sox102F, CG17364, CG7987, Smg5, CG12075, RN-tre, shg, Sem1,
Fim-RC, Ptpmeg, CG34033, EMC3, CG30380, Zw, hbs-RB, eEF2, CG13365, CG11138-RC, Apl, ana, lost, Zip99C, NSD, Hnf4, CG33792, CG13293, Plp, GstE10, tyn, CG17207, CG34002, Sgt1, CG6106,
l(2)SH0834, waw, CG33465, nwk, CG46312, GCS2beta, Mfe2, l(3)psg2, CG13151, CG12061, nonA-l, Myo61F, Zip102B, DIP1, blw, MED14, CG30392-RA, Roe1, Rab30, Art4, GLaz, CG3253, CG3009, Tis11, CG4074,
mei-S332, CG5535, CG5558, Snap24, CG30389, CG4269, Pvf1, CG9205, CG30381-RB, Septin4, CG14359-RA, Sec20, r, Rca1, sdt, comt, Cyp40, Hgsnat, EMC2B, CG31619-RB, PhKgamma-RA, CG13312, NLaz, Ehbp1, Acsx2,
l(1)G0004, Abp1, CG5273, Npc2b, CG11963-RB, Shrm, CG4186, prage, CG3698, CG33626, CG10602, stmA, CG13087-RA, CG33272, CG32782-RC, kipf, Hecw, Nazo, Rlip, Tasp1, Tm1, Mrp4, CG17375, ush, CG10011,
yki, puc, Hsp68, CG7227, CG4594, Ing3, CG3408, inc, PMP34, melt, Actn3, Rab18, YL-1, GlcT, chic, NijB, CG32301, CG42495, jp, CG13373, ppk5, mld-RA, CkIIalpha, mRpL1, Vsp37A,
THADA, Dpy-30L1, bark, Tmhs, st, Fuca, Oseg5, RpS3, CG3294, Vha55, Tep3, mts, CG34345, CG5340, Cluap1, Fkbp59, Ibf2, CG32301-RC, bam, Nhe2, CG9988, Df31, CG13334, Cda5, CG13170-RA,
MCU, RpL30, CG42806-RB, rumi, Mgat2, CG3104, asl, Mvd, CG14764-RA, CG17667-RB, Aldh-RA, PIG-M, Tgi, lwr, ave, RAF2, galectin-RA, mRpL34, klar, CycT, mld, Mbs, Nedd8, CG32164-RA, CrebB,
CG17544, Spn28Db, MTF-1, CG16736-RA, CG2201, uzip, CG12986, CG42711, mRpL54, tzn, CG4174, CG8197, Eaf, viaf, CG4860, pk, MED31, Mps1, Dcps, sced, mEFTs, Gpat4, CG13086, Rpp14a, CG12991,
Stat92E, CG17681-RA, wus, Dyrk2, Baldspot, Or71a, shn, kis-RA, eIF3c, CG32812, CG2321, pon, fiz, mtd, CG10177, Sur-8, Lac, mdy, CG14929-RA, Rpn6, CG9902, CG1316, mms4, Or67b, Tak1,
RhoGAP19D, trio-RA, beat-IIIc, Sap-r, Arpc3B, CG14196, VhaM9.7-a, Cyp6a16, opm, RpL10, eIF3k, CG1416, Pvr-RA, CG15213, Vm32E, ens-RA, galectin, Cyp12b2, Gp93, Aprt, chas, VhaAC45, lin-28, nonA, psq,
Rala, CG10959, opa1-like-RA, CG9380, Fer1, Sxl, Gabat, CG4476, Eip75B, kis, Eglp1, blot-RB, Svil, CG42833, anne, tacc-RE, NANS, Lnk, CG32195-RA, Nufip, Dsp1, Stip1, baf, RhoGEF3, Uch,
DIP1-RB, mRpL40, sdt-RB, Evi5, Phae2, Cals, IFT52, CG14414, Gbeta76C, Syx16, Pax-RF, Nhe3, CG7755, CG6195, CG31036, NC2alpha-RA, robo1, CG14355, LanB1, CG13896, ebo, Pp2A-29B, vari-RB, Arl4, alpha-Man-IIb,
Dyb-RC, Mettl3, CG17292, CG1575, Unc-115a, tant, CG15460-RC, CG13501, Raf, Agps, Vrp1-RE, mRpL50, mip120, Lsm10, CG13937, MetRS-m, e(y)3, CG42381, CG1677, Ns1, eIF4E6, Socs36E, htk, cindr, Gdap2,
CG7906, Arf4, CG6788, Gnf1, CG31997, PAN2, CG7707, Arpc4, Bx, CG14829, CG43316, CG13284, Sgs3, CG34174, CG12112, CG14990, KrT95D, Pkn, CG5916, CG14764-RB, rl, Fim, Ald1, Egfr, CG14210,
bun, CG31098, Prat, Nprl3, roq, CG15435, Treh, CG14545, Rm62, Vha100-4, PolI, tow, CG42514, bol, jog-RB, Letm1, Reck, abitram, Rfk, Ubc6, VhaAC39-2, Gprk2, YME1L, Sar1, Argk1,
CG12617, ro, Rsph3, CG15742, dpr20, ens, twit, hts, CG42788, CG12219, CG2225, CG11093-RA, CG13603, CkIIalpha-i3, RpL36A, CG1532, Dlic, CG14932, ric8a, CG11360, CG33632, CG2964, CG4041, mfrn, GLaz-RA,
Pomp, CG32107, Keap1, Agpat3, Cftr, CG9775, trio-RE, CCT4, eag, Tim17b1, CG17612, CG5758, CG8620, Eaf6, CG17562, Sgf29, dmrt93B, Atac3, spz6, Gip, CG11030, Obp56b, slx1, aus, CG12159,
CG15279, CG6470, CG10340, bbx, Use1, CG12054, Mob4, Septin1, CG7785, gus, Mkrn1, Hsp70Bbb, Cul2, CG7857, GXIVsPLA2, Maf1, pcx, GlcAT-S, unc-5, Xpac, GstO3, Pgi, CG15517, Aldh, RtcB,
SLO2, MED25, Abl, Lsm10-RA, PNPase, CG32573, Nthl1, hbs, Marcal1, RpL35, UK114, msi, goe, tacc-RA, RhoGAP15B-RB, CG34244, CG13248, Remo, CG7367, atms, CG42445, Jhe2, CG11882, DIP-iota, Sirup,
CG9107, Lk6, grnd, Tsp96F, RpS23, CG42268, CG34005-RA, CG32573-RA, BOD1, CG7692, mRpL13, Smyd4-4, CG10232, LanB2, kappaTry, CG5149, BI-1, CG11828, CG11714, CG8441, stil, CCT8, CAHbeta, kek4, muskelin,
CG3748, CG10854, Ufd1, egg, skpB-RA, CG10254, CG14795, CG11444, Pits, lqf, CG6429, BG:DS00941.11, CSN8, dgrn, Gga, gol, Atac2, CG42260, CG10137, alpha-Est10, mud, CG32767, eEF1alpha1, und, CG8765,
CG43954, chn, l(2)k09022, primo-1, N, Sik3, Ass, Indy, CG15609-RE, CG14411, ATP6AP2, CG14990-RA, CG12547, Socs16D, CG5674, Gef26-RC, RpS4, Rtnl1-RD, Secp43, CG13707, Tmem214, CG15390, sac, dnc, gbb,
Amph, boi-RD, nod, CG10512, CheB93b-RA, CG5886, Ilp5, Fer3, CLIP-190, CG10433, CG12974, EndoB, CalpA, jet-RA, CG32473-RA, dre4, CG42313-RA, pan, FRG1, RpL23, achi, CG8173, Pms2, aqz, CG33453,
CG31342, pall, stc, pico, Zip89B, CG34317-RA, Vav, CG42379, spen, kug, ASPP, CG8927, RhoGAP15B, lsn, Klp98A, LTV1, CG11608-RA, CG31033-RE, Atg4b, CG16736, CG15536, CG42353, AsnRS-m, Vmat, ec,
CG5346, CG17612-RA, CG6293, z, Den1, lobo, CG43072-RA, cos, Sep4-RG, dco, CG46307, Dh44, Reg-2, CG15025, mtSSB, Thd1-RA, Pc, Gnptab, CheB93a, CG32365, c11.1, Ptp52F, PIG-T, PIP4K, CG9044,
Dna2, Anp32a, pes, U2af38, CG14401, Uev1A, S6KL, alphaTub84B, CG12772-RA, RpS21, CG13170, DUBAI, CG3358, Mbs-RA, nxf4, CG9920, Nemp, Or59a, RpS15Ab, mei-W68, Tomosyn, Rack1, robo-RB, Np, Eglp4,
CG2059, Wdr62, CtsK1, CG11586, CG10283-RB, CG1607, gudu, Imp, ebd2, CG32061, GstT3, CG42388-RF, P5cr-2, Atg16, Hsc70-5, fuss, eIF3f1, CG5676, Pde6, Men-b, mthl9, jet, CG12520, CG10077, CG32473-RC,
Jheh2, CG11523, Kcmf1, CG33171-RE, CG9288, EcR, Orcokinin, CG34039-RA, CG13949, CG32473-RB, PAN3, cta, Aldh-III-RE, rg, Nepl4, Poc1, aKap4, Sf3b5, PMCA, Tailor, CG13445, loqs, SREBP, CG9304, CG31612
